GO term: positive regulation of protein localization to adherens junction
Species: Canis lupus familiaris
Database: Gene Ontology annotations
Description: Any process that activates or increases the frequency, rate or extent of protein localization to adherens junction. An adherens junction is a cell-cell junction composed of the epithelial cadherin-catenin complex at which the cytoplasmic face of the plasma membrane is attached to actin filaments.
Identifier: GO:1904704
Synonyms: positive regulation of protein localisation in cell-cell adherens junction; positive regulation of protein localisation to cell-cell adherens junction; positive regulation of protein localization in cell-cell adherens junction; up regulation of protein localisation in cell-cell adherens junction; up regulation of protein localisation to cell-cell adherens junction; up regulation of protein localization in cell-cell adherens junction
Parent terms: is a positive regulation of protein localization to cell-cell junction; is a regulation of protein localization to adherens junction
Regulates: positively regulates protein localization to adherens junction
Aspect: biological process
Evidence codes: IEA electronic annotation; ISS sequence or structural similarity

Genes annotated directly (1):
- DSG3 (desmoglein 3): involved in, IEA; ISS
